# Yellow/white retinal lesion

Organism: Homo sapiens
Source: Human Phenotype Ontology gene annotations

An area anywhere within the retina showing pale yellow or white discoloration. Such lesions can be flat or raised and there size can range from very small to big.

Genes with this phenotype in their diseases (7):
- ALDH3A2 (aldehyde dehydrogenase 3 family member A2): Sjögren-Larsson syndrome (ORPHA:816, frequent)
- NEU1 (neuraminidase 1): Congenital sialidosis type 2 (ORPHA:93400, occasional)
- PRPH2 (peripherin 2): Retinitis punctata albescens (ORPHA:52427, very frequent); patterned macular dystrophy 1 (OMIM:169150, 5/6)
- RDH5 (retinol dehydrogenase 5): Retinitis punctata albescens (ORPHA:52427, very frequent)
- RHO (rhodopsin): Retinitis punctata albescens (ORPHA:52427, very frequent)
- RLBP1 (retinaldehyde binding protein 1): Retinitis punctata albescens (ORPHA:52427, very frequent)
- ZFYVE26 (zinc finger FYVE-type containing 26): Kjellin syndrome (ORPHA:100996, frequent)

Further genes annotated to more specific terms (155):
ABCA4, ABCC6, AGBL5, AGXT, AHI1, AHR, AIPL1, ALMS1, APOE, ARHGEF18, ARL2BP, ARL3, ARL6, BBS1, BBS2, BEST1, C1QTNF5, CA4, CABP4, CC2D2A, CDHR1, CEP290, CERKL, CFAP20, CFAP418,
CFH, CFHR1, CFHR3, CFI, CLN3, CLRN1, CNGA1, CNGB1, CNGB3, COL4A3, COL4A4, COL4A5, COQ8B, CRB1, CRX, CTNNA1, CYP27A1, DHDDS, DHX38, EFEMP1, ELOVL4, ESPN, EYS, FAM111A, FAM161A,
FAS, FBLN5, FSCN2, FSD1L, FZD4, GDF6, GUCA1A, GUCA1B, GUCY2D, HGSNAT, HKDC1, HLA-DRB1, HMCN1, IDH3A, IDH3B, IFT140, IFT172, IFT43, IFT88, IMPDH1, IMPG1, IMPG2, IQCB1, KCNJ13, KIAA1549,
KIZ, KLHL7, LCA5, LRAT, LRP5, MAK, MERTK, MFRP, NDP, NEK2, NMNAT1, NOTCH3, NR2E3, NRL, OFD1, OTX2, PCARE, PCYT1A, PDE6A, PDE6B, PDE6G, PDGFRB, PLA2G5, POMGNT1, POT1,
PRCD, PROM1, PRPF3, PRPF31, PRPF4, PRPF6, PRPF8, PTPN22, RB1, RBP3, RD3, RDH12, RDH8, REEP6, RGR, RNU4-2, RNU6-1, RNU6-2, RNU6-8, RNU6-9, ROM1, RP1, RP1L1, RP2, RP9,
RPE65, RPGR, RPGRIP1, SACS, SAG, SAXO6, SCAPER, SEMA4A, SLC7A14, SNRNP200, SPATA7, TIMP3, TM2D3, TMEM216, TMEM98, TOPORS, TREX1, TSPAN12, TTC8, TUB, TUBB4B, TULP1, UBAP1L, UNC119, USH2A,
USP45, XYLT1, XYLT2, ZNF408, ZNF513

Identifier: HP:0030506
Synonyms: Yellow/white lesions of the retina
Parent terms: is a Abnormal retinal morphology
Child terms with annotated genes: Retinal exudate (7); Retinal calcification (3); Drusen (132); Retinal flecks (15); Yellow/white macular lesion (23); Retinal crystals (2); Retinal cotton wool spot (2); Retinal dots (4); Dalen-Fuchs nodules (3)
